endocytosis
Xenopus laevis, Gene Ontology annotations

A cellular process in which cells take up external materials or membrane constituents by the invagination of a part of the plasma membrane to form a new membrane-bounded vesicle.

Identifier: GO:0006897
Synonyms: endocytic import into cell; vesicle endocytosis
Parent terms: is a import into cell
Child terms with annotated genes: receptor-mediated endocytosis (22); pinocytosis (3); phagocytosis (9); presynaptic endocytosis (1)
Aspect: biological process
Evidence codes: IEA electronic annotation; IMP mutant phenotype; ISS sequence or structural similarity

Genes annotated directly (4):
- dennd1a.S (DENN domain containing 1A S homeolog): acts upstream of or within, ISS
- snx33.S (sorting nexin 33 S homeolog): acts upstream of or within, IEA; ISS
- wnt11b.L (wingless-type MMTV integration site family, member 11B L homeolog): acts upstream of or within, IMP PMID:18809723
- app.L (amyloid beta precursor protein L homeolog): acts upstream of or within, ISS

Genes annotated directly: acts upstream of or within, IEA (29):
bin1.L bin1.S bin3.L bin3.S dnm1.S dnm2.L dnm2.S fnbp1.L hip1.L hip1.S hip1r.L hip1r.S myo6.L myo6.S necap1.L necap1.S necap2.L picalm.L picalm.S picalml.S rabep1.L rabep1.S rabep2.L scara5.S sh3gl3.L
sh3gl3.S snx9.L snx9.S ston1.S

Further genes annotated to more specific terms (28):
lyve1.L, lrp2.L, lmbrd1.L, axl.S, sgip1.L, dnajc6.S, dnajc6.L, ap2a1.L, pikfyve.L, snx5.L, tfrc.L, lrp1.S, ncf4.L, abl1.S, ap2a2.L, ap2s1.L, ncf2.L, gulp1.L, vamp2.L, gulp1.S, mertk.L, sgip1.S, tfrc.S, snap91.S, snap91.L,
lrp1.L, snx5.S, ncf4.S
